Set: Cooperation Of Prefoldin And TriC/CCT In Actin And Tubulin Folding R-HSA-389958
Species: Homo sapiens
Database: Enrichr library Reactome 2022
Set type: genes taking part in a curated pathway
Resource: https://reactome.org/download-data

Genes (33):
- PFDN6 (prefoldin subunit 6)
- VBP1 (VHL binding protein 1)
- TUBA1C (tubulin alpha 1c)
- TUBA4A (tubulin alpha 4a)
- CCT7 (chaperonin containing TCP1 subunit 7)
- PFDN4 (prefoldin subunit 4)
- PFDN5 (prefoldin subunit 5)
- CCT6B (chaperonin containing TCP1 subunit 6B)
- TUBB3 (tubulin beta 3 class III)
- TUBAL3 (tubulin alpha like 3)
- CCT4 (chaperonin containing TCP1 subunit 4)
- TUBA3D (tubulin alpha 3d)
- PFDN1 (prefoldin subunit 1)
- TUBA3E (tubulin alpha 3e)
- TUBB2B (tubulin beta 2B class IIb)
- CCT6A (chaperonin containing TCP1 subunit 6A)
- TUBB (tubulin beta class I)
- TUBA4B (tubulin alpha 4b)
- TCP1 (t-complex 1)
- TUBB6 (tubulin beta 6 class V)
- POTEF (POTE ankyrin domain family member F)
- CCT5 (chaperonin containing TCP1 subunit 5)
- TUBB4B (tubulin beta 4B class IVb)
- TUBA1A (tubulin alpha 1a)
- TUBB4A (tubulin beta 4A class IVa)
- CCT2 (chaperonin containing TCP1 subunit 2)
- CCT3 (chaperonin containing TCP1 subunit 3)
- TUBA1B (tubulin alpha 1b)
- TUBA3C (tubulin alpha 3c)
- TUBB2A (tubulin beta 2A class IIa)
- TUBA8 (tubulin alpha 8)
- PFDN2 (prefoldin subunit 2)
- CCT8 (chaperonin containing TCP1 subunit 8)
